Disease: Schwartz-Jampel syndrome 1
Species: Homo sapiens
Database: Rat Genome Database disease ontology annotations
Description: A syndrome characterized by neuromyotonia and chondrodysplasia that has material basis in hypomorphic mutations in the HSPG2 gene on chromosome 1p36.
Identifier: DOID:0090005
Synonyms: Aberfeld syndrome; Burton skeletal dysplasia; Burton syndrome; Catel-Hempel syndrome; Catel-Hempel type dysostosis enchondralis metaepiphysaria; Kniest-like dysplasia with pursed lips and ectopia lentis
Parent terms: is a autosomal recessive disease; is a syndrome; is a osteochondrodysplasia; is a Ectopia Lentis; is a Microstomia
Evidence codes: IAGP association of genotype and phenotype; ISS sequence or structural similarity

Genes annotated directly (1):
- HSPG2 (heparan sulfate proteoglycan 2): IAGP from ClinVar; IAGP from OMIM; IAGP from ClinVar PMID:11279527; 11 more
